Organism: Homo sapiens
Source: Enrichr library Rummagene kinases
Set type: gene sets mined from supplementary tables of open-access papers
Resource: https://rummagene.com/

Genes (20):
- ANGPT2 (angiopoietin 2)
- CCND2 (cyclin D2)
- CHUK (component of inhibitor of nuclear factor kappa B kinase complex)
- COL3A1 (collagen type III alpha 1 chain)
- CREB1 (cAMP responsive element binding protein 1)
- F2R (coagulation factor II thrombin receptor)
- GRB2 (growth factor receptor bound protein 2)
- IGF1R (insulin like growth factor 1 receptor)
- ITGB5 (integrin subunit beta 5)
- LAMA4 (laminin subunit alpha 4)
- MDM2 (MDM2 proto-oncogene)
- PCK2 (phosphoenolpyruvate carboxykinase 2, mitochondrial)
- PKN1 (protein kinase N1)
- PPP2R3C (protein phosphatase 2 regulatory subunit B''gamma)
- PRKAA1 (protein kinase AMP-activated catalytic subunit alpha 1)
- RELN (reelin)
- TEK (TEK receptor tyrosine kinase)
- TLR4 (toll like receptor 4)
- VEGFD (vascular endothelial growth factor D)
- YWHAB (tyrosine 3-monooxygenase/tryptophan 5-monooxygenase activation protein beta)

Set: PMC7848376-SCT3-10-251-s003.docx-3-PI3K-AKT SIGNALING PATHWAY TARGET GENES N 209 7 AKT1
Study: PMC7848376
